MIR5020
Arabidopsis thaliana, miEAA, miRBase Family precursor

microRNAs (3):
ath-MIR5020a, ath-MIR5020b, ath-MIR5020c
